Organism: Mus musculus
Source: MSigDB 2026.2.Mm, Mammalian Phenotype Ontology

Members (10):
- Cacybp (calcyclin binding protein)
- Ccl21a (C-C motif chemokine ligand 21 (serine))
- Ccr7 (C-C motif chemokine receptor 7)
- Cd247 (CD247 antigen)
- Jak3 (Janus kinase 3)
- Lta (lymphotoxin A)
- Ltbr (lymphotoxin B receptor)
- Tespa1 (thymocyte expressed, positive selection associated 1)
- Themis (thymocyte selection associated)
- Tnfsf11 (tumor necrosis factor (ligand) superfamily, member 11)

Set: MP_SMALL_THYMUS_MEDULLA
decreased size of the inner area of thymus lobules
Exact source: MP:0013588
